Olivopontocerebellar Atrophies
Homo sapiens, Enrichr library DisGeNET

Set type: genes associated with a disease
Resource: https://www.disgenet.org

Genes (20):
ATXN1, ATXN2, ATXN7, CASP3, ERCC6, FXN, GRIA2, GRIA3, GRM2, GRM3, HAAO, LY6E, MBTPS2, PMM2, SLC1A1, SLC1A2, SLC1A3, SLC1A6, SNAP25, TTC19
